Transcription factor: KLF10 (KLF transcription factor 10)
Species: Homo sapiens
Database: ChEA3 tissue library, fibroblast
Content: genes co-expressed with the factor in samples of this tissue

Co-expressed genes (300):
BHLHE40, CSRNP1, SNAI1, RP11-361M10.3, DUSP1, EGR1, SNAI2, JUNB, ZFP36, TRIB1, EGR3, NFKBIZ, NFKBIA, FOSB, NR4A1, EGR2, NR4A2, PPP1R15A, HES1, RP11-776K3.1, TNFAIP3, ATP5F1CP1, SMAD7, ATG12P2, BIRC2,
ZC3H12A, TIPARP, NDEL1, SOCS3, GEM, FOS, PNRC1, TREM1, PDLIM1P4, RSL24D1P5, ATF3, KLF7, LATS1, KLF6, VMP1, CXCL2, NFIL3, TFPI, DGKI, RP11-98P2.1, RP11-748L13.2, TRBV11-3, SIK1, ZBTB21, AC090958.1,
RP11-748L13.7, FAP, RP3-343K2.4, KLF9, PHLDA1, B2M, STK17B, YY1P2, PTP4A1, PER1, REL, NAMPT, IRF1, CPEB4, ZFP36L1, FNDC3B, NR4A3, TANK, PPP1R15B, C11orf96, RP11-57K17.1, SPRY2, BPGM, JUN, IER2,
AC090602.2, DERA, CH507-42P11.8, ITPRIP, RP11-93L14.1, RP11-126M14.1, IFRD1, NUAK2, ZFAND5, NFATC2, AC006466.5, ZNF654, MCL1, RALGAPA1P1, SGK1, CHMP1B, DDX5, DGAT2L6, RICTOR, SNCB, CDC73, ERRFI1, CDR1, TMEM165, RASD1,
TET2, ARHGAP24, RP11-437B10.1, PAG1, ERICH6B, SOD2, LIMS3, SLC22A4, HIVEP2, CTC-535M15.1, RP11-244K5.6, MAFB, REPS2, KLF3, RP11-479F13.1, ACTP1, GPCPD1, EDNRA, GADD45B, RP11-1018J11.1, SULT1B1, SUSD6, ELK3, ADPRM, PLCL1,
RP11-451F14.1, HOXC12, ID3, RBM7, ZBED6, USF1P1, PDLIM3, ZNF267, RGPD5, RAB5A, RGPD6, SPATA8, MAP3K8, NANOGP6, TGFB3, SMN1, DLC1, MSC, TRPS1, RLF, HEYL, BLTP3B, OPHN1, HIVEP1, SLC25A32,
ARRDC3, RP1-181J22.1, ENPEP, BLOC1S6, FRS2, CXCL1, ETS1, DIRAS3, RARRES1, RP11-267J23.1, RP11-579D7.8, MAML2, RPL7P8, ANGPTL4, IER3, PTGER2, PNPLA8, CLK1, LIMS1, LCOR, NRBF2, LINC03124, PRDM1, ABCA1, HTR1F,
ZFHX3, PPP1R2P4, ID1, WWTR1, USP31, RP11-863K10.4, HNRNPFP1, RP1-22N22.1, AC010970.2, PSD2, FEM1B, KRT8P39, RGCC, MBIP, RHOB, UBD, CYP4Z1, AF001550.9, FOXC2, KCNV1, LAMP2, DOC2GP, BMAL1, PGM3, TANC1,
GLIS3, ZC3H12C, BTG2, AKAP13, PITPNB, GOLT1B, STAM2, RP11-475E11.9, PTPRE, DHX40P1, AC006116.22, PIM1, EVI5, PPP2R3A, INHBA, TMEM45A, GUCY1A1, COL10A1, NCOA7, FAM114A1, RP11-474L11.5, KCNE2, EAF1, RP11-93H10.1, SDCBP,
MDM2, SLAMF8, BCAP29, RPL5P33, UGDH, XIRP1, CEACAMP7, PTEN, CFLAR, PLK3, MIDEAS, RP11-19P22.2, AC080002.1, SLC26A7, RP11-26H16.1, SERTAD2, ASTN2, UGGT2, JAK2, LRRC8C, FTO, ZNF655, LRCH1, RRN3, ATF2,
RP11-144G6.13, TSPAN7, RPL9P31, BMP8B, FMO1, SPON1, ZEB2, AC009274.6, RFTN2, PRDX2P3, KIAA1328, CDH18, RALB, KLHL9, RAP1B, AC018880.2, RUNX1, TBC1D8B, SPIRE1, CREB5, MMP11, FAM241A, FRMD8, NREP, OXR1,
DUOX2, TMF1, DYRK2, PRICKLE2, NBEAL1, FILIP1L, PRKG1, CPEB2, CARINH, HAS1, RPF1, CLN5, MORC4, NR1D1, SMIM3, KIFAP3, DUSP5, DDX3X, FRK, GUSBP4, SEC24A, RAB6A, ID2, INSC, MBD5
